autosomal recessive Alport syndrome
Homo sapiens, GenCC gene-disease validity submissions

Identifier: MONDO:0008762

Genes (2):
- COL4A3 (collagen type IV alpha 3 chain): strong (autosomal recessive, Genomics England PanelApp); strong (autosomal recessive, Labcorp Genetics (formerly Invitae)) PMID:8956999 PMID:24033287; strong (autosomal recessive, Laboratory for Molecular Medicine); definitive (autosomal recessive, Myriad Women's Health); 1 more
- COL4A4 (collagen type IV alpha 4 chain): definitive (autosomal recessive, Ambry Genetics); strong (autosomal recessive, Genomics England PanelApp); strong (autosomal recessive, Labcorp Genetics (formerly Invitae)) PMID:7987396 PMID:19129241; definitive (autosomal recessive, Myriad Women's Health); 2 more
